Phenotype: sensitive to tributyltin
Species: Schizosaccharomyces pombe
Database: PomBase single-locus phenotype annotations
Description: A phenotype observed in the vegetative growth phase of the life cycle in which cells show increased sensitivity to tributyltin. Cells stop growing (and may die) at a concentration of tributyltin that allows wild type cells to grow.
Identifier: FYPO:0003718
Synonyms: hypersensitive to tributyltin; sensitive to tributylstannane; sensitive to tributyltin during vegetative growth
Parent terms: is a increased sensitivity to chemical during vegetative growth

Genes whose perturbation gives this phenotype (3):
- abc4 (vacuolar phytochelatin and glutathione S-conjugate ABC family transmembrane transporter Abc4): abc4delta (deletion, cell growth assay) PMID:21297349
- bfr1 (plasma membrane brefeldin A efflux transporter Bfr1): bfr1delta (deletion, cell growth assay) PMID:21297349
- abc1 (ABC transmembrane transporter Abc1/Ybt1): abc1delta (deletion, cell growth assay) PMID:21297349
